Cell type: Hematopoietic cells, Eye
Species: Mus musculus
Database: singleCellBase
Papers: Single-cell profiling reveals an endothelium-mediated immunomodulatory pathway in the eye choroid
Tissue: Eye

Markers, PMID 32196081 (1):
Ptprc
